GO term: regulation of granulocyte macrophage colony-stimulating factor production
Species: Mus musculus
Database: Gene Ontology annotations
Description: Any process that modulates the frequency, rate, or extent of granulocyte macrophage colony-stimulating factor production.
Identifier: GO:0032645
Synonyms: regulation of GM-CSF production; regulation of granulocyte macrophage colony stimulating factor production
Parent terms: is a regulation of cytokine production; is a regulation of protein metabolic process
Regulates: regulates granulocyte macrophage colony-stimulating factor production
Child terms with annotated genes: negative regulation of granulocyte macrophage colony-stimulating factor production (1); positive regulation of granulocyte macrophage colony-stimulating factor production (13)
Aspect: biological process
Evidence codes: IEA electronic annotation; ISO sequence orthology

Genes annotated directly (2):
- Gja8 (gap junction protein, alpha 8): involved in, ISO
- Il17f (interleukin 17F): involved in, IEA; ISO

Further genes annotated to more specific terms (14):
- Camp (cathelicidin antimicrobial peptide)
- Fcer1a (Fc receptor, IgE, high affinity I, alpha polypeptide)
- Il18 (interleukin 18)
- Rigi (RNA sensor RIG-I)
- Isl1 (ISL1 transcription factor, LIM/homeodomain)
- Il12b (interleukin 12b)
- Card9 (caspase recruitment domain family, member 9)
- Ighe (Immunoglobulin heavy constant epsilon)
- Il1b (interleukin 1 beta)
- Cd84 (CD84 antigen)
- Il23a (interleukin 23, alpha subunit p19)
- Il17d (interleukin 17D)
- Syk (spleen tyrosine kinase)
- Tlr9 (toll-like receptor 9)
